NEUROD1 (Homo sapiens): relations recorded in MSigDB transcription factor motif sets

NEUROD1 has its expression controlled by ARNT; CEBPA; CEBPD; FOXA1; FOXF2; FOXM1; GCM1; HLF; LEF1; MAX; MYC; MYOD1; NR1H4; NRF1; RUNX2; SMAD1; SP1; TCF3; VSX1; ZEB1.